regulation of superoxide dismutase activity
Mus musculus, Gene Ontology annotations

Any process that modulates the frequency, rate or extent of superoxide dismutase activity.

Identifier: GO:1901668
Synonyms: regulation of superoxide:superoxide oxidoreductase activity
Parent terms: is a regulation of oxidoreductase activity
Child terms with annotated genes: positive regulation of superoxide dismutase activity (3)
Aspect: biological process
Evidence codes: IMP mutant phenotype

Genes annotated directly (1):
- Szt2 (SZT2 subunit of KICSTOR complex): involved in, IMP PMID:20045724

Further genes annotated to more specific terms (3):
- Atp7a (ATPase, copper transporting, alpha polypeptide)
- Rgn (regucalcin)
- Sirt3 (sirtuin 3)
